GO term: protein targeting to ER
Species: Arabidopsis thaliana
Database: Gene Ontology annotations
Description: The process of directing proteins towards the endoplasmic reticulum (ER) using signals contained within the protein. One common mechanism uses a 16- to 30-residue signal sequence, typically located at the N-terminus of the protein and containing positively charged amino acids followed by a continuous stretch of hydrophobic residues, which directs the ribosome to the ER membrane and initiates transport of the growing polypeptide across the ER membrane.
Identifier: GO:0045047
Synonyms: protein targeting to endoplasmic reticulum; protein-endoplasmic reticulum targeting; protein-ER targeting
Parent terms: is a protein targeting; is a establishment of protein localization to endoplasmic reticulum
Child terms with annotated genes: SRP-dependent cotranslational protein targeting to membrane (23); post-translational protein targeting to endoplasmic reticulum membrane (13)
Aspect: biological process
Evidence codes: IBA biological aspect of ancestor

Genes annotated directly: involved in, IBA (8):
AT2G22425 AT5G05670 AT2G39960 AT4G30600 AT3G05230 AT2G18770 AT4G04200 AT5G27430

Further genes annotated to more specific terms (28):
AT1G15405, AT1G48160, AT1G48900, AT1G67650, AT1G67680, AT1G78720, AT2G34250, AT2G43640, AT3G20920, AT3G48570, AT3G49100, AT3G60540, AT4G24920, AT5G49500, AT5G50460, AT5G60460, AT5G61970, AT5G66970, ATERDJ2A, ATERDJ2B, ATHSRP54A, CPFTSY, CPSRP54, SCY1, SCY2,
SEC61 BETA, TPR8, XYLT
